Neutrophils
Mus musculus, PanglaoDB

Organ: Immune system
Germ layer: Mesoderm

Canonical markers (66):
- Cd177 (CD177 antigen)
- S100a9 (S100 calcium binding protein A9 (calgranulin B))
- Retnlg (resistin like gamma)
- Prtn3 (proteinase 3)
- Trem1 (triggering receptor expressed on myeloid cells 1)
- Ccrl2 (C-C motif chemokine receptor-like 2)
- Ccl9 (C-C motif chemokine ligand 9)
- Ncf1 (neutrophil cytosolic factor 1)
- Nlrp3 (NLR family, pyrin domain containing 3)
- Mmp8 (matrix metallopeptidase 8)
- Ceacam1 (CEA cell adhesion molecule 1)
- Hp (haptoglobin)
- Cxcl2 (C-X-C motif chemokine ligand 2)
- Cxcr1 (C-X-C motif chemokine receptor 1)
- Asprv1 (aspartic peptidase, retroviral-like 1)
- Bst1 (bone marrow stromal cell antigen 1)
- Cd14 (CD14 antigen)
- Il1b (interleukin 1 beta)
- Defa3 (defensin, alpha, 3)
- Mmp9 (matrix metallopeptidase 9)
- Ltf (lactotransferrin)
- Mrgpra2b (MAS-related GPR, member A2B)
- Ngp (neutrophilic granule protein)
- Adpgk (ADP-dependent glucokinase)
- Elane (elastase, neutrophil expressed)
- Arg2 (arginase type II)
- Il1r2 (interleukin 1 receptor, type II)
- Lcn2 (lipocalin 2)
- Lyst (lysosomal trafficking regulator)
- Sorl1 (sortilin-related receptor, LDLR class A repeats-containing)
- Cd33 (CD33 molecule)
- Itgam (integrin alpha M)
- Snx20 (sorting nexin 20)
- Clec4e (C-type lectin domain family 4, member e)
- Ca1 (carbonic anhydrase 1)
- Slc1a5 (solute carrier family 1 (neutral amino acid transporter), member 5)
- Hdc (histidine decarboxylase)
- Pilra (paired immunoglobin-like type 2 receptor alpha)
- Ctsg (cathepsin G)
- Ccl3 (C-C motif chemokine ligand 3)
- Ccl6 (C-C motif chemokine ligand 6)
- Osm (oncostatin M)
- Ptgs2 (prostaglandin-endoperoxide synthase 2)
- Cxcr2 (C-X-C motif chemokine receptor 2)
- Chil3 (chitinase-like 3)
- Pstpip1 (proline-serine-threonine phosphatase-interacting protein 1)
- Ly6g (lymphocyte antigen 6 family member G)
- Itgax (integrin alpha X)
- Pecam1 (platelet/endothelial cell adhesion molecule 1)
- Lrg1 (leucine-rich alpha-2-glycoprotein 1)
- Mylk (myosin, light polypeptide kinase)
- Stfa2l1 (stefin A2 like 1)
- Ccr1 (C-C motif chemokine receptor 1)
- Clec4d (C-type lectin domain family 4, member d)
- Mme (membrane metallo endopeptidase)
- Defa2 (defensin, alpha, 2)
- Sell (selectin, lymphocyte)
- Adam8 (a disintegrin and metallopeptidase domain 8)
- Mpo (myeloperoxidase)
- S100a4 (S100 calcium binding protein A4)
- S100a8 (S100 calcium binding protein A8 (calgranulin A))
- Csf3r (colony stimulating factor 3 receptor)
- Tlr2 (toll-like receptor 2)
- Trem3 (triggering receptor expressed on myeloid cells 3)
- C5ar1 (complement component 5a receptor 1)
- Fut4 (fucosyltransferase 4)

Other markers (5):
Camp, Cfp, Crp, Dock8, Oas3
